resistance to chemicals: decreased ((S)-azetidine-2-carboxylic acid)
Saccharomyces cerevisiae S288C, Saccharomyces Genome Database phenotype annotations

Parent terms: is a resistance to chemicals: decreased

Genes whose perturbation gives this phenotype (80):
- ARC18 (Arc18p): null, systematic mutation set, Z-score < 1.5 in original screen based on altered colony size using 30 μg/ml AZC, a proline analog,  PMID:33082270
- RPN10 (proteasome regulatory particle base subunit RPN10): null, classical genetics, mild sensitivity PMID:19446323
- YJL175W: null, systematic mutation set, Z-score < 1.5 in original screen based on altered colony size using 30 μg/ml AZC, a proline analog,  PMID:33082270
- STI1 (Hsp90 cochaperone STI1): null, classical genetics, significant growth reduction in the presence of AZC relative to wt PMID:39739753; overexpression, classical genetics, low copy overexpression results in a significant growth reduction in the presence of AZC relative to PMID:39739753
- UBP3 (mRNA-binding ubiquitin-specific protease UBP3): null, classical genetics, sensitive to AZC, a toxic analogue of proline PMID:31640922
- UBI4 (ubiquitin): null, systematic mutation set, Z-score < 1.5 in original screen based on altered colony size using 30 μg/ml AZC, a proline analog,  PMID:33082270
- CAB5 (putative dephospho-CoA kinase): conditional, systematic mutation set, permissive temperature (30°C), Z-score < 1.5 in original screen based on altered colony size using 30 μg/ml AZC, a proline analog,  PMID:33082270
- MAK32 (Mak32p): null, systematic mutation set, Z-score < 1.5 in original screen based on altered colony size using 30 μg/ml AZC, a proline analog,  PMID:33082270
- KRE28 (Kre28p): null, systematic mutation set, Z-score < 1.5 in original screen based on altered colony size using 30 μg/ml AZC, a proline analog,  PMID:33082270
- PAN1 (actin cytoskeleton-regulatory complex protein PAN1): conditional, systematic mutation set, permissive temperature (30°C), Z-score < 1.5 in original screen based on altered colony size using 30 μg/ml AZC, a proline analog,  PMID:33082270
- RPL14A (60S ribosomal protein eL14 RPL14A): null, systematic mutation set, Z-score < 1.5 in original screen based on altered colony size using 30 μg/ml AZC, a proline analog,  PMID:33082270
- YMR315W (uncharacterized protein): null, systematic mutation set, Z-score < 1.5 in original screen based on altered colony size using 30 μg/ml AZC, a proline analog,  PMID:33082270
- ALY2 (Aly2p): overexpression, classical genetics, nitrogen-limiting medium (0.25% NH4) PMID:20739461
- OPI3 (bifunctional phosphatidyl-N-methylethanolamine N-methyltransferase/phosphatidyl-N-dimethylethanolamine N-methyltransferase): null, systematic mutation set, Z-score < 1.5 in original screen based on altered colony size using 30 μg/ml AZC, a proline analog,  PMID:33082270
- TRA1 (histone acetyltransferase TRA1): null, systematic mutation set, permissive temperature (30°C), Z-score < 1.5 in original screen based on altered colony size using 30 μg/ml AZC, a proline analog,  PMID:33082270
- CIN1 (Cin1p): null, systematic mutation set, Z-score < 1.5 in original screen based on altered colony size using 30 μg/ml AZC, a proline analog,  PMID:33082270
- TOA1 (transcription initiation factor IIA large subunit): conditional, systematic mutation set, permissive temperature (30°C), Z-score < 1.5 in original screen based on altered colony size using 30 μg/ml AZC, a proline analog,  PMID:33082270
- POP3 (Pop3p): conditional, systematic mutation set, permissive temperature (30°C), Z-score < 1.5 in original screen based on altered colony size using 30 μg/ml AZC, a proline analog,  PMID:33082270
- PUP2 (proteasome core particle subunit alpha 5): conditional, systematic mutation set, permissive temperature (30°C), Z-score < 1.5 in original screen based on altered colony size using 30 μg/ml AZC, a proline analog,  PMID:33082270
- RIM1 (Rim1p): null, systematic mutation set, Z-score < 1.5 in original screen based on altered colony size using 30 μg/ml AZC, a proline analog,  PMID:33082270
- SLM4 (Slm4p): unspecified, large-scale survey PMID:16732272
- DID2 (Did2p): null, systematic mutation set, Z-score < 1.5 in original screen based on altered colony size using 30 μg/ml AZC, a proline analog,  PMID:33082270
- SAM37 (SAM complex subunit SAM37): null, systematic mutation set, Z-score < 1.5 in original screen based on altered colony size using 30 μg/ml AZC, a proline analog,  PMID:33082270
- RPN11 (proteasome regulatory particle lid subunit RPN11): conditional, systematic mutation set, permissive temperature (30°C), Z-score < 1.5 in original screen based on altered colony size using 30 μg/ml AZC, a proline analog,  PMID:33082270; reduction of function, classical genetics, phenotype was assayed in a strain background lacking the nearly identical MPR2 gene PMID:23818613
- SWD2 (WD-repeat containing protein SWD2): conditional, systematic mutation set, permissive temperature (30°C), Z-score < 1.5 in original screen based on altered colony size using 30 μg/ml AZC, a proline analog,  PMID:33082270
- NUS1 (ditrans,polycis-polyprenyl diphosphate synthase): conditional, systematic mutation set, permissive temperature (30°C), Z-score < 1.5 in original screen based on altered colony size using 30 μg/ml AZC, a proline analog,  PMID:33082270
- OTU1 (ubiquitin-specific protease OTU1): null, classical genetics, sensitive to AZC, a toxic analogue of proline PMID:31640922
- RVS167 (amphiphysin): null, systematic mutation set, Z-score < 1.5 in original screen based on altered colony size using 30 μg/ml AZC, a proline analog,  PMID:33082270
- YJL218W (acetyltransferase): null, systematic mutation set, Z-score < 1.5 in original screen based on altered colony size using 30 μg/ml AZC, a proline analog,  PMID:33082270
- BUD27 (prefoldin-like protein): null, systematic mutation set, Z-score < 1.5 in original screen based on altered colony size using 30 μg/ml AZC, a proline analog,  PMID:33082270
- RVS161 (amphiphysin-like protein RVS161): null, systematic mutation set, Z-score < 1.5 in original screen based on altered colony size using 30 μg/ml AZC, a proline analog,  PMID:33082270
- YDR455C: null, systematic mutation set, Z-score < 1.5 in original screen based on altered colony size using 30 μg/ml AZC, a proline analog,  PMID:33082270
- PRE4 (proteasome core particle subunit beta 7): conditional, systematic mutation set, permissive temperature (30°C), Z-score < 1.5 in original screen based on altered colony size using 30 μg/ml AZC, a proline analog,  PMID:33082270
- YLL044W: null, systematic mutation set, Z-score < 1.5 in original screen based on altered colony size using 30 μg/ml AZC, a proline analog,  PMID:33082270
- URA6 (bifunctional uridylate/adenylate kinase): conditional, systematic mutation set, permissive temperature (30°C), Z-score < 1.5 in original screen based on altered colony size using 30 μg/ml AZC, a proline analog,  PMID:33082270
- DFR1 (dihydrofolate reductase): conditional, systematic mutation set, permissive temperature (30°C), Z-score < 1.5 in original screen based on altered colony size using 30 μg/ml AZC, a proline analog,  PMID:33082270
- PRE9 (proteasome core particle subunit alpha 3): null, classical genetics, mild sensitivity PMID:19446323; null, systematic mutation set, Z-score < 1.5 in original screen based on altered colony size using 30 μg/ml AZC, a proline analog,  PMID:33082270
- HSF1 (stress-responsive transcription factor HSF1): conditional, systematic mutation set, permissive temperature (30°C), Z-score < 1.5 in original screen based on altered colony size using 30 μg/ml AZC, a proline analog,  PMID:33082270
- VRP1 (Vrp1p): null, systematic mutation set, Z-score < 1.5 in original screen based on altered colony size using 30 μg/ml AZC, a proline analog,  PMID:33082270
- MOG1 (Ran GTPase-binding protein MOG1): null, systematic mutation set, Z-score < 1.5 in original screen based on altered colony size using 30 μg/ml AZC, a proline analog,  PMID:33082270
- RPE1 (ribulose-phosphate 3-epimerase RPE1): null, systematic mutation set, Z-score < 1.5 in original screen based on altered colony size using 30 μg/ml AZC, a proline analog,  PMID:33082270
- UBP6 (ubiquitin-specific protease UBP6): null, classical genetics, hypersensitive to AZC, a toxic analogue of proline PMID:31640922; null, systematic mutation set, Z-score < 1.5 in original screen based on altered colony size using 30 μg/ml AZC, a proline analog,  PMID:33082270
- RPN12 (proteasome regulatory particle lid subunit RPN12): conditional, systematic mutation set, permissive temperature (30°C), Z-score < 1.5 in original screen based on altered colony size using 30 μg/ml AZC, a proline analog,  PMID:33082270
- RPT6 (proteasome regulatory particle base subunit RPT6): conditional, systematic mutation set, permissive temperature (30°C), Z-score < 1.5 in original screen based on altered colony size using 30 μg/ml AZC, a proline analog,  PMID:33082270
- POC4 (Poc4p): null, classical genetics PMID:18278057; null, systematic mutation set, Z-score < 1.5 in original screen based on altered colony size using 30 μg/ml AZC, a proline analog,  PMID:33082270
- YPR050C: null, systematic mutation set, Z-score < 1.5 in original screen based on altered colony size using 30 μg/ml AZC, a proline analog,  PMID:33082270
- IRC25 (Irc25p): null, classical genetics PMID:18278057; null, systematic mutation set, Z-score < 1.5 in original screen based on altered colony size using 30 μg/ml AZC, a proline analog,  PMID:33082270
- OPI8 (Dubious open reading frame; unlikely to encode a functional protein, based on available experimental and comparative sequence data; partially overlaps verified gene DID2/YKR035W-A): null, systematic mutation set, Z-score < 1.5 in original screen based on altered colony size using 30 μg/ml AZC, a proline analog,  PMID:33082270
- HAP5 (Hap5p): null, systematic mutation set, Z-score < 1.5 in original screen based on altered colony size using 30 μg/ml AZC, a proline analog,  PMID:33082270
- GTR2 (Gtr2p): unspecified, large-scale survey PMID:16732272
- PRE6 (proteasome core particle subunit alpha 4): conditional, systematic mutation set, permissive temperature (30°C), Z-score < 1.5 in original screen based on altered colony size using 30 μg/ml AZC, a proline analog,  PMID:33082270
- BUD31 (U2 snRNP complex subunit BUD31): null, systematic mutation set, Z-score < 1.5 in original screen based on altered colony size using 30 μg/ml AZC, a proline analog,  PMID:33082270
- LAS17 (actin-binding protein LAS17): conditional, systematic mutation set, permissive temperature (30°C), Z-score < 1.5 in original screen based on altered colony size using 30 μg/ml AZC, a proline analog,  PMID:33082270
- GDH2 (glutamate dehydrogenase (NAD(+))): null, systematic mutation set, Z-score < 1.5 in original screen based on altered colony size using 30 μg/ml AZC, a proline analog,  PMID:33082270
- NAS6 (Nas6p): null, classical genetics, mild sensitivity PMID:19446323
- XRN1 (chromatin-binding exonuclease XRN1): null, systematic mutation set, Z-score < 1.5 in original screen based on altered colony size using 30 μg/ml AZC, a proline analog,  PMID:33082270
- DSL1 (Dsl1p): conditional, systematic mutation set, permissive temperature (30°C), Z-score < 1.5 in original screen based on altered colony size using 30 μg/ml AZC, a proline analog,  PMID:33082270
- MCD4 (mannose-ethanolamine phosphotransferase MCD4): conditional, systematic mutation set, permissive temperature (30°C), Z-score < 1.5 in original screen based on altered colony size using 30 μg/ml AZC, a proline analog,  PMID:33082270
- CDC34 (SCF E2 ubiquitin-protein ligase catalytic subunit CDC34): conditional, systematic mutation set, permissive temperature (30°C), Z-score < 1.5 in original screen based on altered colony size using 30 μg/ml AZC, a proline analog,  PMID:33082270
- ARC15 (Arc15p): conditional, systematic mutation set, permissive temperature (30°C), Z-score < 1.5 in original screen based on altered colony size using 30 μg/ml AZC, a proline analog,  PMID:33082270
- AHA1 (Aha1p): overexpression, classical genetics, low copy overexpression results in a significant growth reduction in the presence of AZC relative to PMID:39739753
- HAP3 (Hap3p): null, systematic mutation set, Z-score < 1.5 in original screen based on altered colony size using 30 μg/ml AZC, a proline analog,  PMID:33082270
- ALY1 (Aly1p): overexpression, classical genetics, nitrogen-limiting medium (0.25% NH4) PMID:20739461
- MAK3 (peptide alpha-N-acetyltransferase MAK3): null, systematic mutation set, Z-score < 1.5 in original screen based on altered colony size using 30 μg/ml AZC, a proline analog,  PMID:33082270
- ASE1 (Ase1p): null, systematic mutation set, Z-score < 1.5 in original screen based on altered colony size using 30 μg/ml AZC, a proline analog,  PMID:33082270
- HMI1 (ATP-dependent 3'-5' DNA helicase): null, systematic mutation set, Z-score < 1.5 in original screen based on altered colony size using 30 μg/ml AZC, a proline analog,  PMID:33082270
- VPS27 (ESCRT-0 subunit protein VPS27): null, systematic mutation set, Z-score < 1.5 in original screen based on altered colony size using 30 μg/ml AZC, a proline analog,  PMID:33082270
- MOB1 (Mob1p): conditional, systematic mutation set, permissive temperature (30°C), Z-score < 1.5 in original screen based on altered colony size using 30 μg/ml AZC, a proline analog,  PMID:33082270
- NPR2 (nitrogen permease regulating protein NPR2): null, systematic mutation set, Z-score < 1.5 in original screen based on altered colony size using 30 μg/ml AZC, a proline analog,  PMID:33082270
- SLC1 (1-acylglycerol-3-phosphate O-acyltransferase SLC1): null, systematic mutation set, Z-score < 1.5 in original screen based on altered colony size using 30 μg/ml AZC, a proline analog,  PMID:33082270
- STE5 (Ste5p): null, systematic mutation set, Z-score < 1.5 in original screen based on altered colony size using 30 μg/ml AZC, a proline analog,  PMID:33082270
- SYG1 (Syg1p): null, systematic mutation set, Z-score < 1.5 in original screen based on altered colony size using 30 μg/ml AZC, a proline analog,  PMID:33082270
- MSN2 (stress-responsive transcriptional activator MSN2): overexpression, classical genetics, sensitive to AZC, a toxic analogue of proline PMID:31640922
- YCR006C (uncharacterized protein): null, systematic mutation set, Z-score < 1.5 in original screen based on altered colony size using 30 μg/ml AZC, a proline analog,  PMID:33082270
- NPP1 (nucleotide diphosphatase/phosphodiesterase NPP1): null, systematic mutation set, Z-score < 1.5 in original screen based on altered colony size using 30 μg/ml AZC, a proline analog,  PMID:33082270
- HRP1 (Hrp1p): conditional, systematic mutation set, permissive temperature (30°C), Z-score < 1.5 in original screen based on altered colony size using 30 μg/ml AZC, a proline analog,  PMID:33082270
- UBP2 (ubiquitin-specific protease UBP2): null, classical genetics PMID:17028178
- GTR1 (Rag GTPase GTR1): unspecified, large-scale survey PMID:16732272
- RSP5 (NEDD4 family E3 ubiquitin-protein ligase): conditional, classical genetics, permissive temperature (30°C) PMID:14500784
- PBA1 (Pba1p): null, systematic mutation set, Z-score < 1.5 in original screen based on altered colony size using 30 μg/ml AZC, a proline analog,  PMID:33082270
